GO term: semaphorin receptor complex
Species: Mus musculus
Database: Gene Ontology annotations
Description: A stable binary complex of a semaphorin and a plexin, together forming a functional semaphorin receptor.
Identifier: GO:0002116
Synonyms: plexin-neurophilin complex
Parent terms: is a signaling receptor complex
Aspect: cellular component
Evidence codes: IBA biological aspect of ancestor; IDA direct assay; IEA electronic annotation; IMP mutant phenotype; ISO sequence orthology; ISS sequence or structural similarity

Genes annotated directly (4):
- Erbb2 (erb-b2 receptor tyrosine kinase 2): part of, IMP (occurs in osteoblast) PMID:22019888
- Plxna1 (plexin A1): part of, IDA (occurs in dendritic cell) PMID:16715077; IBA
- Plxnb1 (plexin B1): part of, IMP (occurs in osteoblast) PMID:22019888; ISS; IBA; IEA; 1 more
- Sema4d (sema domain, immunoglobulin domain (Ig), transmembrane domain (TM) and short cytoplasmic domain, (semaphorin) 4D): part of, IMP (occurs in osteoblast) PMID:22019888

Genes annotated directly: part of, IBA (7):
Plxnb2, Plxnb3, Plxna3, Plxnc1, Plxna4, Plxna2, Plxnd1
